Organism: Homo sapiens
Source: Harmonizome dataset GO Biological Process Annotations 2015
Set type: biological process

Genes (23):
CYP2C19, NR1I2, CYP2F1, CYP2B6, CYP2A13, CYP2W1, CYP4B1, CYP3A5, NOS1, CYP2J2, CYP3A4, CYP2D6, CYP2E1, CYP2C8, CYP2U1, CYP2R1, CYP2S1, CYP1A2, CYP2A7, CYP2C9, CYP2A6, CYP2C18, FMO4

Gene list: drug catabolic process
The chemical reactions and pathways resulting in the breakdown of a drug, a substance used in the diagnosis, treatment or prevention of a disease. (Gene Ontology, GO_0042737)
Link: http://amigo.geneontology.org/amigo/term/GO:0042737
